Organism: Homo sapiens
Source: Harmonizome dataset HPO Gene-Disease Associations
Set type: phenotype
Association: gene-phenotype associations by mapping disease genes to disease phenotypes
Measurement: association by data aggregation

Genes (19):
ODAD2, DNAL1, PLCG2, DNAAF19, DNAI1, PGM3, DNAAF11, RSPH1, CFAP298, HYDIN, DNAI2, DNAAF5, DRC2, RSPH9, TNFSF11, COX4I2, RSPH4A, SPAG1, ZMYND10

Gene list: rhinitis
A upper respiratory infectious disease which involves irritation and inflammation of the mucous membrane of the nose due to viruses, bacteria or irritants. The inflammation results in generation of excessive amounts of mucus leading to runny nose, as well as nasal congestion and post-nasal drip. (Human Disease Ontology, DOID_4483)
Link: http://compbio.charite.de/hpoweb/showterm?id=HP:0012384
